# N-acylglucosamine 2-epimerase activity

Organism: Rattus norvegicus
Source: Gene Ontology annotations
Aspect: molecular function
Evidence codes: IBA biological aspect of ancestor; IDA direct assay; IEA electronic annotation; IMP mutant phenotype; ISO sequence orthology; ISS sequence or structural similarity

Catalysis of the reaction: N-acyl-D-glucosamine = N-acyl-D-mannosamine.

Genes annotated directly (1):
- Renbp (renin binding protein): enables, IDA PMID:11726282; IMP PMID:11926999; IDA PMID:16011304; IEA; 3 more

Identifier: GO:0050121
Parent terms: is a racemase and epimerase activity, acting on carbohydrates and derivatives
